Organism: Homo sapiens
Source: Gene Ontology annotations
Aspect: biological process
Evidence codes: IMP mutant phenotype

Genes annotated directly (1):
- FOXP2 (forkhead box P2): involved in, IMP PMID:11872605

GO term: putamen development
The progression of the putamen over time from its initial formation until its mature state. The putamen is the lens-shaped basal ganglion involved with control of voluntary movement in the brain.
Identifier: GO:0021758
Parent terms: is a neural nucleus development; part of striatum development
